microRNA set: MCM7
Species: Homo sapiens
Database: miEAA, NPInter precursor

microRNAs (3):
- hsa-mir-1260b
- hsa-mir-222
- hsa-mir-6838
